# jugular lymph sac

Organism: Mus musculus
Source: Alliance of Genome Resources curated wild-type expression
Aspect: anatomical structure

Genes expressed here (12):
- Adgre1 (adhesion G protein-coupled receptor E1): (TS22, immunohistochemistry) PMID:18430230
- Adgrf5 (adhesion G protein-coupled receptor F5): (TS22, RNA in situ) PMID:35628521
- Angpt2 (angiopoietin 2): (TS22, immunohistochemistry) PMID:18836739
- Calcrl (calcitonin receptor-like): (TS22, RNA in situ) PMID:35628521
- Flt4 (FMS-like tyrosine kinase 4): (TS22, immunohistochemistry) PMID:15882861
- Foxo1 (forkhead box O1): (TS24, knock-in reporter) PMID:21397048
- Gprc5b (G protein-coupled receptor, family C, group 5, member B): (TS22, RNA in situ) PMID:35628521
- Lyve1 (lymphatic vessel endothelial hyaluronan receptor 1): (TS22, immunohistochemistry) PMID:18430230; (TS22, immunohistochemistry) PMID:15162517; 4 more
- Pecam1 (platelet/endothelial cell adhesion molecule 1): (TS22, immunohistochemistry) PMID:18836739
- Prox1 (prospero homeobox 1): (TS22, immunohistochemistry) PMID:18430230; (TS22, immunohistochemistry) PMID:32182215; 1 more
- Tek (TEK receptor tyrosine kinase): (TS22, immunohistochemistry) PMID:18836739
- Ubc (ubiquitin C): (TS22, RNA in situ) PMID:35628521

Identifier: EMAPA:18249
Parent terms: is a lymph sac
